# ARL15

Organism: Homo sapiens
Source: Enrichr library BioPlex 2017
Set type: proteins that physically interact with the named protein or belong to its complex
Resource: http://bioplex.hms.harvard.edu/

Genes (13):
- CNNM2 (cyclin and CBS domain divalent metal cation transport mediator 2)
- RTEL1 (regulator of telomere elongation helicase 1)
- LONRF2 (LON peptidase N-terminal domain and ring finger 2)
- IREB2 (iron responsive element binding protein 2)
- UBE2K (ubiquitin conjugating enzyme E2 K)
- ZNF333 (zinc finger protein 333)
- CNNM4 (cyclin and CBS domain divalent metal cation transport mediator 4)
- TYW1B (tRNA-yW synthesizing protein 1 homolog B)
- SLC25A20 (solute carrier family 25 member 20)
- TRPM7 (transient receptor potential cation channel subfamily M member 7)
- CNNM1 (cyclin and CBS domain divalent metal cation transport mediator 1)
- SLC37A3 (solute carrier family 37 member 3)
- FBXO10 (F-box protein 10)
